epithelial tube branching involved in lung morphogenesis
Macaca mulatta, Gene Ontology annotations

The process in which a highly ordered sequence of patterning events generates the branched epithelial tubes of the lung, consisting of reiterated combinations of bud outgrowth, elongation, and dichotomous subdivision of terminal units.

Identifier: GO:0060441
Synonyms: lung branching morphogenesis
Parent terms: is a branching morphogenesis of an epithelial tube; part of lung morphogenesis
Child terms with annotated genes: dichotomous subdivision of terminal units involved in lung branching (1)
Aspect: biological process
Evidence codes: IEA electronic annotation

Genes annotated directly: involved in, IEA (4):
- BMP4 (bone morphogenetic protein 4)
- CTSZ (cathepsin Z)
- NKX2-1 (NK2 homeobox 1)
- TBX2 (T-box transcription factor 2)

Further genes annotated to more specific terms (1):
- CTSH (cathepsin H)
